# fatty acid binding

Organism: Rattus norvegicus
Source: Gene Ontology annotations
Aspect: molecular function
Evidence codes: IBA biological aspect of ancestor; IDA direct assay; IEA electronic annotation; IPI physical interaction; ISO sequence orthology; ISS sequence or structural similarity; TAS traceable author statement

Binding to a fatty acid, an aliphatic monocarboxylic acids liberated from naturally occurring fats and oils by hydrolysis.

Genes annotated directly (26):
- Acox1 (acyl-CoA oxidase 1): enables, IEA; IBA
- Acox2 (acyl-CoA oxidase 2): enables, IDA PMID:8654595; IEA; IBA
- Acox3 (acyl-CoA oxidase 3, pristanoyl): enables, IDA PMID:8026493; IDA PMID:8654595; IEA; IBA
- Alb (albumin): enables, IDA PMID:16753933; ISS; ISO
- Apoc1 (apolipoprotein C1): enables, IBA; ISO
- Arhgdia (Rho GDP dissociation inhibitor alpha): enables, IDA PMID:18084788
- Cyp4a2 (cytochrome P450, family 4, subfamily a, polypeptide 2): enables, IDA PMID:10620324
- Cyp4a2l1 (cytochrome P450, family 4, subfamily a, polypeptide 2 like 1): enables, IDA PMID:10620324
- Dgat1 (diacylglycerol O-acyltransferase 1): enables, IDA PMID:14596837
- Fabp1 (fatty acid binding protein 1): enables, IPI with hexadecanoic acid PMID:10666570; IPI with oleic acid PMID:10666570; IDA PMID:3478711; IBA; 2 more
- Fabp2 (fatty acid binding protein 2): enables, IPI with hexadecanoic acid PMID:10666570; IPI with oleic acid PMID:10666570; TAS PMID:11729182; IDA PMID:16551626; 1 more
- Fabp3 (fatty acid binding protein 3): enables, TAS PMID:3036869; IPI with octadecanoate PMID:7929039; IPI with CHEBI:29889 PMID:8573586
- Fabp4 (fatty acid binding protein 4): enables, TAS PMID:10318917; IBA
- Fabp5 (fatty acid binding protein 5): enables, IDA PMID:8166694; IBA; ISO
- Fabp6 (fatty acid binding protein 6): enables, IDA PMID:8197128; IBA; IEA
- Fabp7 (fatty acid binding protein 7): enables, TAS PMID:7931318; IBA
- Ffar1 (free fatty acid receptor 1): enables, IDA PMID:12496284
- Ffar4 (free fatty acid receptor 4): enables, ISS; IBA; IEA; ISO
- Gstm7 (glutathione S-transferase, mu 7): enables, IEA
- Gstp1 (glutathione S-transferase pi 1): enables, IEA; ISO
- Hnf4a (hepatocyte nuclear factor 4, alpha): enables, IPI with PubChem_Compound:985 PMID:15870076; ISO
- Lsr (lipolysis stimulated lipoprotein receptor): enables, TAS PMID:10224102
- Nme2 (NME/NM23 nucleoside diphosphate kinase 2): enables, IPI with arachidonic acid PMID:18084788
- Pmp2 (peripheral myelin protein 2): enables, IBA; IEA; ISO
- Ppard (peroxisome proliferator-activated receptor delta): enables, IDA PMID:12600885
- Ptgds (prostaglandin D2 synthase): enables, IEA; ISO

Genes annotated directly: enables, ISO (7):
- Gsta1 (glutathione S-transferase alpha 1)
- Gstm2 (glutathione S-transferase mu 2)
- Sh3glb1 (SH3 domain -containing GRB2-like endophilin B1)
- Adh5 (alcohol dehydrogenase 5 (class III), chi polypeptide)
- Scp2 (sterol carrier protein 2)
- Ugt1a8 (UDP glucuronosyltransferase family 1 member A8)
- Cyp4f40 (cytochrome P450, family 4, subfamily f, polypeptide 40)

Genes annotated directly: enables, IBA (6):
Crabp1, Crabp2, Fabp12, Rbp1, Rbp2, Rbp7

Shown not to apply (1):
- Snca (synuclein alpha)

Further genes annotated to more specific terms (17):
- Cd36l1 (CD36 molecule like 1)
- Tmem175 (transmembrane protein 175)
- Gpr31 (G protein-coupled receptor 31)
- Cyp4f1 (cytochrome P450, family 4, subfamily f, polypeptide 1)
- Id3 (inhibitor of DNA binding 3)
- Cd36 (CD36 molecule)
- Pparg (peroxisome proliferator-activated receptor gamma)
- Pitpna (phosphatidylinositol transfer protein, alpha)
- Alox5ap (arachidonate 5-lipoxygenase activating protein)
- Rida (reactive intermediate imine deaminase A)
- Stx3 (syntaxin 3)
- Snca (synuclein alpha)
- Prr7 (proline rich 7 (synaptic))
- Ucp1 (uncoupling protein 1)
- Fabp9 (fatty acid binding protein 9)
- LOC134486712 (platelet glycoprotein 4-like)
- Insr (insulin receptor)

Identifier: GO:0005504
Parent terms: is a lipid binding; is a monocarboxylic acid binding
Child terms with annotated genes: lipoic acid binding (1); long-chain fatty acid binding (24); leptomycin B binding (1)
